Organism: Rattus norvegicus
Source: Rat Genome Database disease ontology annotations
Evidence codes: ISO sequence orthology

Genes annotated directly (1):
- Kcnj2 (potassium inwardly-rectifying channel, subfamily J, member 2): ISO from CTD; ISO from OMIM; ISO from ClinVar PMID:10206975

Disease: Short QT Syndrome 3
Identifier: DOID:9001868
Synonyms: SHORT QT SYNDROME TYPE 3; SQT3
Parent terms: is a short QT syndrome; is a congenital heart disease
